Pleural Mesothelioma
Homo sapiens, DisGeNET, all sources

UMLS: C1377913
Class: Neoplastic Process

Score below 0.1, mostly text-mined (19):
CDKN2A, ALK, BST1, EGFR, BAP1, MSLN, AQP1, CALB2, CTLA4, ESR2, MTAP, SPP1, TNF, TP53, WT1, CXCR4, MBD2, KDM6B, H3P10
